regulation of vascular endothelial growth factor receptor signaling pathway
Danio rerio, FishEnrichr library Phenotype GeneRIF Predicted zscore

Set type: genes predicted for the term from their co-expression with genes already linked to it

Genes (90):
ackr3b acvrl1 add3a adgra2 ahr2 amotl2a angptl2b aqp1a.1 aqp8a.1 bmp10 cav1 ccdc80 cdh5 cisha cldn5a cnn2 creb3l2 crip2 dhh dll4 dpt dusp6 dysf ednraa egfl7
ehd1b epas1b ephb4b erg esama esr2a f10 flt1 flt4 fn1b fosl2 foxc1a frem1b gas6 gata5 gata6 gna12a heg1 hes1 hey2 hmox1a hspa12b igf2b il6st itga5
jdp2b kdm6ba kdr kdrl klf2b klf6a krt8 ltbp3 mcamb msna mvp myo1cb myo1ea notch1b nrarpa pard6gb piezo1 plod1a prdm5 rhoua rock2a sele serpine1 socs3a sox18
sox7 spry4 stab2 tek tgfb3 tie1 timp2a tmem88a tnfrsf1a trpv4 tspan36 urp1 vclb wnt4 yap1
